Organism: Macaca mulatta
Source: Gene Ontology annotations
Aspect: biological process
Evidence codes: IEA electronic annotation

Genes annotated directly (3):
- ABCA3 (ATP binding cassette subfamily A member 3): involved in, IEA
- SAR1B (secretion associated Ras related GTPase 1B): involved in, IEA
- SURF4 (surfeit 4): involved in, IEA

Further genes annotated to more specific terms (86):
LOC699486, REPIN1, TNFSF11, DENND5B, CDC50A, APOC1, TRIAP1, ABCG1, EEPD1, CRH, KCNK9, ANGPTL3, AKT1, ARV1, ABCA13, NAXE, ABCA8, FASLG, GDF9, FIS1, OSBPL6, PTCH1, PCSK9, LDLRAP1, GSK3B,
SCP2, PLA2R1, PITPNM2, C1QTNF1, NR1H3, CRY2, AVPR1B, NKX3-1, NUS1, CRHR1, TMEM97, SPP1, MPO, TNFRSF11A, ACSL5, ITGAV, LPCAT3, SHH, MAPK3, LPL, SIRT1, SYK, LIPG, ANGPTL4, APOE,
ABCA5, VAPA, ABCA12, F6ZRF7, ITGB3, ZDHHC8, AKT2, APOA2, THBS1, GPS2, ABCG4, APOA4, ATP8A2, PLA2G7, PRELID1, CRY1, CYP19A1, ABCA2, APOA1, LOC717517, ABCA1, EGF, FABP3, APOC1A, ABCB4,
ADIPOQ, PON1, PLTP, GALR1, TTC39B, TREM2, IRS2, NR1H2, EPRS1, CETP, ANXA2

GO term: regulation of lipid transport
Any process that modulates the frequency, rate or extent of the directed movement of lipids into, out of or within a cell, or between cells, by means of some agent such as a transporter or pore.
Identifier: GO:0032368
Parent terms: is a regulation of transport; is a regulation of lipid localization
Regulates: regulates lipid transport
Child terms with annotated genes: negative regulation of lipid transport (20); positive regulation of lipid transport (52); regulation of sterol transport (47); regulation of intracellular lipid transport (9); regulation of acylglycerol transport (5); regulation of lipid transport across blood-brain barrier (1); regulation of fatty acid transport (15); regulation of steroid hormone secretion (11); regulation of phospholipid transport (11)
